Organism: Homo sapiens
Source: miEAA, miRTarBase mature

microRNAs (10):
hsa-miR-21-5p, hsa-miR-29b-3p, hsa-miR-145-5p, hsa-miR-98-5p, hsa-miR-34a-5p, hsa-miR-29a-3p, hsa-miR-29c-3p, hsa-miR-502-3p, hsa-miR-124-3p, hsa-miR-25-3p

microRNA set: CRYBG1
